Gene list: regulation of neural precursor cell proliferation (GO:2000177)
Species: Drosophila melanogaster
Database: FlyEnrichr library GO Biological Process GeneRIF Predicted zscore
Set type: genes predicted for the term from their co-expression with genes already linked to it

Genes (85):
alpha-Cat, aPKC, Aps, Atg17, atms, borr, Brd, Cbp80, Cdc6, Ced-12, CkIalpha, Cp190, Csp, CtBP, dan, danr, Dcp-1, Doc1, Doc2, Doc3, dock, dome, Dref, Drice, eIF4B,
Eph, Ephrin, exd, FLASH, gammaTub23C, glo, Grip75, HDAC1, Hel25E, hkb, holn1, hpo, Hus1-like, Inx3, Kap-alpha3, Kdm4A, kuk, lolal, M1BP, mago, mav, MED24, MRG15, msl-2, mts,
mTTF, mtTFB2, NetA, Nrt, O-fut1, Panx, Parp1, pbl, Pc, pea, pho, pnut, pod1, put, r2d2, Ras85D, Ref1, S6KL, Septin5, SkpA, slx1, smo, sna, Snr1, spo,
Stim, Su(fu), Su(H), Su(var)3-9, SuUR, sxc, tgo, twi, Utx, wls
